nuclear mRNA surveillance of meiosis-specific transcripts
Candida dubliniensis CD36, Gene Ontology annotations

The chemical reactions and pathways resulting in the selective degradation of meiosis-specific transcripts during vegetative growth, by a mechanism that requires determinant of selective removal (DSR) sequences in the targeted mRNAs and involves a YTH family protein.

Identifier: GO:0033621
Synonyms: degradation of meiosis-specific transcripts; mRNA breakdown, meiosis-specific transcripts; mRNA catabolism, meiosis-specific transcripts; mRNA degradation, meiosis-specific transcripts; nuclear mRNA catabolic process, meiosis-specific transcripts; nuclear-transcribed mRNA catabolic process, meiosis-specific transcripts
Parent terms: is a nuclear mRNA surveillance
Aspect: biological process
Evidence codes: IEA electronic annotation

Genes annotated directly: acts upstream of or within, IEA (4):
- CD36_11570 (exosome catalytic subunit)
- RRP6 (exosome component 3'-5' exonuclease)
- PAPalpha
- CD36_70460 (uncharacterized protein)
